CTDSPL
Homo sapiens, miEAA, NPInter mature

microRNAs (6):
hsa-miR-1236-3p, hsa-miR-1265, hsa-miR-149-3p, hsa-miR-3065-3p, hsa-miR-3179, hsa-miR-346
